# mRNA (2'-O-methyladenosine-N6-)-methyltransferase activity

Organism: Rattus norvegicus
Source: Gene Ontology annotations
Aspect: molecular function
Evidence codes: IEA electronic annotation; ISO sequence orthology

Catalysis of the reaction: S-adenosyl-L-methionine + m(7)G(5')pppAm = S-adenosyl-L-homocysteine + m(7)G(5')pppm(6)Am.

Genes annotated directly (2):
- Mettl3 (methyltransferase 3, N6-adenosine-methyltransferase complex catalytic subunit): enables, IEA
- Pcif1 (phosphorylated CTD interacting factor 1): enables, IEA; ISO

Identifier: GO:0016422
Parent terms: is a mRNA methyltransferase activity
